GO term: nucleoside triphosphate adenylate kinase activity
Species: Caenorhabditis elegans
Database: Gene Ontology annotations
Description: Catalysis of the reaction: nucleoside triphosphate + AMP = nucleoside diphosphate + ADP.
Identifier: GO:0046899
Synonyms: nucleoside triphosphate-adenosine monophosphate transphosphorylase activity; nucleoside-triphosphate-adenylate kinase activity
Parent terms: is a phosphotransferase activity, phosphate group as acceptor; is a nucleobase-containing compound kinase activity
Aspect: molecular function
Evidence codes: IBA biological aspect of ancestor

Genes annotated directly (2):
- ZK673.2 (putative adenylate kinase isoenzyme ZK673.2): enables, IBA
- F38E11.6 (Adenylate kinase): enables, IBA
